GO term: interleukin-7-mediated signaling pathway
Species: Macaca mulatta
Database: Gene Ontology annotations
Description: The series of molecular signals initiated by interleukin-7 binding to its receptor on the surface of a cell, and ending with the regulation of a downstream cellular process, e.g. transcription.
Identifier: GO:0038111
Synonyms: IL-7-mediated signaling pathway; interleukin-7-mediated signalling pathway
Parent terms: is a cytokine-mediated signaling pathway; part of cellular response to interleukin-7
Aspect: biological process
Evidence codes: IBA biological aspect of ancestor; IEA electronic annotation

Genes annotated directly (2):
- JAK3 (Janus kinase 3): involved in, IBA
- LOC114669853: involved in, IBA

Genes annotated directly: involved in, IBA; IEA (5):
STAT1 IL2RG STAT5A IL7 IL7R
